nucleosome
Xenopus tropicalis, Gene Ontology annotations

A complex comprised of DNA wound around a multisubunit core and associated proteins, which forms the primary packing unit of DNA into higher order structures.

Identifier: GO:0000786
Parent terms: is a protein-DNA complex; part of chromatin
Aspect: cellular component
Evidence codes: IBA biological aspect of ancestor; IEA electronic annotation

Genes annotated directly: part of, IEA; IBA (27):
h2ax.2 LOC100488074 h2ac7 h2ac16 LOC116411533 LOC101731006 LOC116411635 LOC101731067 macroh2a2 LOC100485854 h2az1 LOC101733262 h2ac13 h2ac17 LOC100488903 LOC100496089 LOC116407737 macroh2a1 LOC100496244 LOC100492975 h2ax LOC100487632 LOC116407591 LOC100486672 h2bc21
LOC100485548 LOC100498553

Genes annotated directly: part of, IEA (73):
- cenpa (centromere protein A)
- h1-0 (H1.0 linker histone)
- h1-10 (H1.10 linker histone)
- h1-10.2 (H1.10 linker histone gene 2)
- h1-3 (H1.3 linker histone, cluster member)
- h1-5 (histone H1B-like)
- h1-6 (H1.6 linker histone, cluster member)
- h1-8 (H1.8 linker histone)
- h2ac1 (H2A clustered histone 1)
- h2az2 (H2A.Z variant histone 2)
- h2bc14 (H2B clustered histone 14)
- h3-3a (H3.3 histone A)
- h3-3b (H3.3 histone B)
- h3c15 (histone H3)
- h4c1 (H4 clustered histone 1)
- h4c15 (histone H4)
- hp1bp3 (heterochromatin protein 1 binding protein 3)
- kat6a (K(lysine) acetyltransferase 6A)
- LOC100485239 (histone H1B)
- LOC100485271 (histone H4)
- LOC100485665 (uncharacterized LOC100485665)
- LOC100486653 (histone H3.v1)
- LOC100486870 (histone H2B 1.1-like)
- LOC100487067 (histone H2A type 1)
- LOC100488698 (histone H1B-like)
- LOC100493093 (histone H1B)
- LOC100495041 (histone H2B 1.1)
- LOC100495494 (histone H1A)
- LOC100495663 (histone H1B)
- LOC100495870 (histone H1B)
- LOC100496496 (histone H1B)
- LOC100496657 (histone H1B)
- LOC100496974 (histone H1B)
- LOC100497289 (histone H1B)
- LOC100497764 (histone H1B)
- LOC100497984 (histone H4-like)
- LOC100498235 (histone H1B-like)
- LOC100498492 (histone H1B)
- LOC101730473 (histone H1B)
- LOC101730703 (histone H1B)
- LOC101730761 (histone H2A type 1)
- LOC101730806 (histone H1C)
- LOC101730903 (histone H1B-like)
- LOC101730918 (histone H1B)
- LOC101731527 (histone H1B)
- LOC101732157 (histone H1B)
- LOC101732699 (histone H1B)
- LOC101732876 (histone H1B-like)
- LOC101733009 (histone H1B)
- LOC101734349 (histone H1B)
- LOC101734628 (histone H1B)
- LOC101734776 (histone H1B)
- LOC101734931 (histone H1B)
- LOC101735136 (histone H1B)
- LOC108645245 (uncharacterized LOC108645245)
- LOC108645423 (histone H1B)
- LOC108646285 (histone H1B)
- LOC116406475 (histone H4-like)
- LOC116407570 (histone H1B-like)
- LOC116407572 (histone H1B-like)
- LOC116407573 (histone H1B-like)
- LOC116407574 (histone H1B-like)
- LOC116407575 (histone H1B-like)
- LOC116407592 (histone H2B 1.1-like)
- LOC116409809 (histone H1B-like)
- LOC116409813 (histone H2A type 1-like)
- LOC116409814 (histone H2B 1.1-like)
- LOC116411628 (histone H1B-like)
- LOC116411633 (histone H2A type 1-like)
- rad51ap1 (RAD51 associated protein 1)
- shprh (SNF2 histone linker PHD RING helicase, E3 ubiquitin protein ligase)
- XB5731801 (probable histone H2B 3)
- XB5900552 (histone H1B)

Genes annotated directly: part of, IBA (9):
LOC100491383 h2bc12 h2ac21 TGas113e22.1 TGas081o10.1 h2bc11 h3c13 h2ac12 LOC101734900
